regulation of regulatory T cell differentiation
Canis lupus familiaris, Gene Ontology annotations

Any process that modulates the frequency, rate or extent of differentiation of regulatory T cells.

Identifier: GO:0045589
Synonyms: regulation of regulatory T lymphocyte differentiation; regulation of regulatory T-cell differentiation; regulation of regulatory T-lymphocyte differentiation; regulation of suppressor T cell differentiation; regulation of suppressor T lymphocyte differentiation; regulation of suppressor T-cell differentiation
Parent terms: is a regulation of T cell differentiation
Regulates: regulates regulatory T cell differentiation
Child terms with annotated genes: regulation of CD4-positive, CD25-positive, alpha-beta regulatory T cell differentiation (1); negative regulation of regulatory T cell differentiation (3); positive regulation of regulatory T cell differentiation (8)
Aspect: biological process
Evidence codes: IBA biological aspect of ancestor; IEA electronic annotation

Genes annotated directly (1):
- FANCA (FA complementation group A): involved in, IBA; IEA

Further genes annotated to more specific terms (12):
- KCNK18 (potassium two pore domain channel subfamily K member 18)
- TGFB1 (transforming growth factor beta 1)
- IRF1 (interferon regulatory factor 1)
- CTLA4 (cytotoxic T-lymphocyte associated protein 4)
- DUSP10 (dual specificity phosphatase 10)
- SOX12 (SRY-box transcription factor 12)
- AMBRA1 (autophagy and beclin 1 regulator 1)
- LAG3 (lymphocyte activating 3)
- FOXP3 (forkhead box P3)
- IL4I1 (interleukin 4 induced 1)
- VSIR (V-set immunoregulatory receptor)
- FOXO3 (forkhead box O3)
